Organism: Homo sapiens
Source: KEA3, PhosphoSitePlus 2021 library
Content: substrates from PhosphoSitePlus

Substrates (2):
- PDHA1 (pyruvate dehydrogenase E1 subunit alpha 1)
- PDHA2 (pyruvate dehydrogenase E1 subunit alpha 2)

Kinase: PDK4 (pyruvate dehydrogenase kinase 4)
